protein destabilization
Mus musculus, miEAA, miRPathDB GO Biological process mature

microRNAs (4):
- mmu-miR-16-5p
- mmu-miR-1a-3p
- mmu-miR-206-3p
- mmu-miR-222-3p
